Gene list: PMC7403652 F4
Species: Homo sapiens
Database: Enrichr library PFOCR Pathways 2023
Study: PMC7403652
Set type: genes read from a pathway figure of a published paper
Resource: https://pfocr.wikipathways.org/

Genes (14):
ACE AIFM2 ATM BAD BAGE CAT CDK2 COP1 FAS MEST PERP PGR PTEN SIVA1
